Set: PMC10359957-jamanetwopen-e2324380-s001.pdf-25-PAK1 PAK1
Species: Homo sapiens
Database: Enrichr library Rummagene kinases
Study: PMC10359957
Set type: gene sets mined from supplementary tables of open-access papers
Resource: https://rummagene.com/

Genes (36):
PEX16 PEX12 PDHA1 PCCA PEX3 PDSS2 PEX11B PEX6 PCDH12 PEX1 PDGFB PDE6D PEX10 PEX26 PCNT PCYT2 PCK1 PCCB PCLO PARS2 PAK3 PEX5 PC PDHX PDGFRB
PANK2 PEX13 PEX14 PET100 PDP1 PEX19 PDHB PCDH19 PCDHB4 PCSK1 PEX2
